Organism: Homo sapiens
Source: Alliance of Genome Resources disease annotations
Evidence codes: IAGP association of genotype and phenotype

Associated genes (1):
- COL2A1 (collagen type II alpha 1 chain): implicated, IAGP

Disease: spondyloepimetaphyseal dysplasia, Strudwick type
A spondyloepimetaphyseal dysplasia that has material basis in mutations in the COL2A1 gene which results in short stature and multiple skeletal abnormalities (lordosis, scoliosis, flattened vertebrae, pectus carinatum, coxa vara, clubfoot, and abnormal epiphyses or metaphyses).
Identifier: DOID:0080028
Synonyms: dappled metaphysis syndrome; SED Strudwick; SEMDC; SEMD, Strudwick type; SEMDSTWK; SMED, Strudwick type
Parent terms: is a autosomal dominant disease; is a spondyloepimetaphyseal dysplasia; is a syndrome
